# abnormal marginal zone B cell morphology

Organism: Mus musculus
Source: Mouse Genome Informatics, Mammalian Phenotype annotations of single-gene genotypes

any structural anomaly of a CD23-negative, CD21-positive B cell of the marginal zone of the spleen expressing a B cell receptor usually reactive to bacterial cell wall components or senescent self components such as oxidized-LDL

Genes whose perturbation gives this phenotype (9):
- Nfkbia (nuclear factor of kappa light polypeptide gene enhancer in B cells inhibitor, alpha): Nfkbia<tm1.1Smiy>/Nfkbia<tm1.1Smiy> PMID:21333553
- Il2rb (interleukin 2 receptor, beta chain): Il2rb<tm1Mak>/Il2rb<tm1Mak> PMID:12196288
- Nkx2-3 (NK2 homeobox 3): Nkx2-3<tm1Hha>/Nkx2-3<tm1Hha> PMID:10790368
- Mfng (MFNG O-fucosylpeptide 3-beta-N-acetylglucosaminyltransferase): Mfng<tm1Cjg>/Mfng<tm1Cjg> PMID:19217325
- Eps15 (EGFR pathway substrate 15): Eps15<tm1Noff>/Eps15<tm1Noff> PMID:23226392
- Stk4 (serine/threonine kinase 4): Stk4<tm1.1Kina>/Stk4<tm1.1Kina> PMID:19339990
- Fas (Fas cell surface death receptor): Fas<lpr>/Fas<lpr> PMID:12486097
- Igh (immunoglobulin heavy chain complex): Igh<tm1.1Twin>/Igh<tm1.1Twin> PMID:21623346
- Igh-J (immunoglobulin heavy chain, joining region): Igh-J<tm2(3H9-VDJ*)Mwg>/Igh-J<+> PMID:12486097

Further genes annotated to more specific terms (91):
Cd22 Bcl10 Arid3a Nfkbid Pik3cd Cd79a Fli1 Lair1 Aire Rras2 Dtx1 Siglec1 Parp14 Git2 Maml1 Nfkb2 Sfn Sash3 Lta Pnp Sh3bp2 Zeb1 Rela Sppl2a Bcl3
Lrrc8a Cr2 Dock8 Was Pdia6 Dock11 Card11 Syk Prkcd Hax1 St6gal1 Bcl2l11 Gapt Dock2 Tlr7 Ackr3 Fnip1 Irf8 Cd72 Cdh17 Magt1 Kdelr1 Map3k14 Mtor Rhof
Lyn Ltbr Blnk Tbrg1 Cyld Wipf1 Tnfrsf13c Tlr8 Son Sh2d3c Myoz1 Fcmr Pld4 Nfkbib Nfkb1 Ighm Dph6 Ikzf3 Rgs1 Tnfrsf13b Wbp1l Zc3h12c Nedd9 Birc3 Cog6
Tnfsf13b Bach2 Notch2 Traf3ip2 Mirc14 Gm5544 Apoe Dlk1 Arhgef1 Adgrg3 Npy1r Cd79b Unc93b1 Ptpn2 Ptprj Dock10

Identifier: MP:0008180
Synonyms: abnormal MZB cell
Parent terms: is a abnormal spleen marginal zone morphology; is a abnormal mature B cell morphology
Child terms with annotated genes: increased marginal zone B cell number (42); decreased marginal zone B cell number (63)
